Disease: rheumatic myocarditis
Species: Rattus norvegicus
Database: Rat Genome Database disease ontology annotations
Identifier: DOID:8481
Synonyms: active rheumatic fever with myocarditis; acute rheumatic carditis; acute rheumatic myocarditis; Rheumatic degeneration of myocardium; rheumatic fever with myocarditis; rheumatoid myocarditis
Parent terms: is a rheumatic heart disease; is a bacterial infectious disease; is a myocarditis
Evidence codes: ISO sequence orthology

Genes annotated directly (4):
- Gsn (gelsolin): ISO PMID:25403731
- Icam1 (intercellular adhesion molecule 1): severity, ISO PMID:22987107
- Sele (selectin E): severity, ISO PMID:22987107
- Vcam1 (vascular cell adhesion molecule 1): severity, ISO PMID:22987107
